Curated Gene Ontology annotations of one organism
Evidence codes: ISS sequence or structural similarity

exo-alpha-sialidase activity (molecular function, GO:0004308)
- HN (Hemagglutinin-neuraminidase): enables, ISS

Organism: HPIV-1 (human/Washington/1957)
